Organism: Rattus norvegicus
Source: miEAA, GO Annotations indirect mature

microRNAs (2):
- rno-miR-21-5p
- rno-miR-29a-3p

microRNA set: NF-kappaB binding (GO:0051059)
